NAIF1 (nuclear apoptosis inducing factor 1)
Homo sapiens, ChEA3 tissue library, urinary

Content: genes co-expressed with the factor in samples of this tissue

Co-expressed genes (300):
KLF2P4, SLC25A41, AC019109.1, RP5-966M1.4, SOCS5P4, RD3, BORCS8, RYKP1, LEP, RP11-382D8.5, RP11-454H13.1, AC073065.3, HSP90AB7P, RP11-124D2.7, RP11-544A12.5, SYT5, RP11-722G7.1, CTB-52I2.4, PKMP1, CTC-325H20.7, RP11-618P17.4, HNRNPA3P1, ACTG1P9, RP11-446E9.1, CCT6A2P,
FCN1, ACTG1P17, RBMY2FP, RP11-574F21.3, RPL7P57, RP11-506H20.2, RP11-567G24.1, AKAP17BP, HNRNPA1P43, PNLIPRP1, POLR2J4, CCT5P1, CLUHP6, ZNF625, OSBPL6, RP11-161H23.10, CTD-2538A21.1, DHX9P1, RPS16P9, THUMPD3P1, NPM1P6, EIF4A1P10, ABCF2P1, EEF1A1P29, EEF1A1P7,
FKBP1C, RP11-804H8.5, PTMAP8, RP11-490K7.1, DAZAP2P1, GRK6P1, RP11-51O6.1, HNRNPH1P2, DPH3P1, RPS4XP10, RP11-286H14.4, NUS1P1, UBBP4, TMEM78, BEND3P2, RP11-434I12.5, NUCLEOLINP2, NUCKS1P1, RP11-386M24.4, RPL7AP66, RP11-347H15.2, EEF1A1P17, HNRNPH1P3, RPS17P2, CTD-2102P23.1,
HS6ST1P1, FTH1P1, RPL17P51, RPL5P29, CTC-398G3.2, AC079305.5, RPL19P14, PTBP1P, RP11-488L18.1, RPLP1P11, CHCHD4P4, RPS4XP3, RP11-23F23.3, RP11-672L10.5, SUCLA2P3, AC111200.7, RP11-166J22.1, RP13-75G22.1, RP6-218J18.2, RP11-110J1.2, ALDOAP2, AC005795.1, RP11-524L6.2, RP11-438L7.3, ARL6IP1P1,
RP11-229A12.2, RPL24P4, CHCHD3P3, AC108039.1, AC013470.6, RP1-146I3.1, MTRNR2L13, ENTR1P2, RPL10P1, POTEKP, AC009502.1, UBBP1, TUBB8, ST13P18, CBX3P4, RP11-305L7.5, RP11-92C4.4, RPS7P11, CTB-85P21.1, EEF1B2P2, PGAM1P2, RP11-746M1.8, HSPA1L, UBBP3, RPL4P3,
GOT2P2, RP11-204K16.1, RPL17P20, STK24P1, HNRNPA1P18, NACA3P, AC099535.4, RP11-129H15.4, ACTBP2, RP11-126D17.1, RP11-164H5.1, RP1-136J15.5, CTD-2061E19.1, RP11-78H18.2, WASF4P, RP4-775C13.1, VWA8P1, VTI1BP1, RP11-343B5.1, RP11-641A6.5, AC068137.13, CTD-2122P11.1, RPL35P5, CBX3P5, AC114755.4,
RP11-585F1.8, ELL2P1, COP1P1, DPP3P1, SLC25A5P8, CTA-714B7.4, RP1-319M7.2, RP11-329A14.2, RPS4XP19, RP5-837J1.1, BTF3L4P3, RP4-791C19.1, RP11-829H16.2, RIOK3P1, CTC-756D1.1, RP11-389O22.4, CTC-512J14.7, RP11-514O12.4, PFN1P1, RP11-147K6.2, EEF1A1P27, RPS19P1, ANP32BP3, UBA52P6, RBM8B,
BTBD10P1, RP3-467N11.2, HNRNPA1P46, CTBP2P7, RAP1BP1, TMED10P1, PIN4P1, ALDOAP1, RP11-58A17.2, PDIA3P1, NPM1P8, RP6-29D12.3, PHOX2A, LGMNP1, RP11-32B5.1, LETM1P2, RPL29P24, PTMAP1, COX6CP16, RP11-296A18.5, KRT8P10, RP11-30M20.1, RPS23P7, POTEJ, RP11-313E4.1,
ANP32AP1, CTB-95D12.1, RP11-603K19.1, RPS7P6, TECRP2, RP11-265B8.5, RP11-252I13.1, RANP4, VDAC1P10, RPL30P2, AC009413.2, RP11-759L5.2, EIF3LP3, AC091654.7, RP11-481K9.4, AC017079.3, HNRNPA3P2, GAPDHP51, PEBP1P2, RP11-467L13.4, EIF5P1, RP11-214N15.5, RP11-956A19.1, SLC25A5P5, AC007238.1,
ATP4A, VDAC1P11, RPS15AP9, AC109631.1, PGK1P2, PAICSP2, PTGES3P1, RP11-369G6.2, TCP1P1, RP11-543B16.2, RPL30P14, HSP90AB3P, PTMAP2, RPL18P13, OLA1P1, RP11-185N2.1, RP1-182O16.1, ACTBP11, RP4-580O19.2, CTD-2200P10.1, RP4-803A2.1, R3HDM2P2, RP11-77P16.1, RPL7AP38, RP3-432I18.1,
AC087163.2, KB-1205A7.1, RP11-215P8.1, ATP5F1BP1, GPS2P1, HNRNPKP1, CCT5P2, KLHL32, RPSAP28, HSP90B2P, PA2G4P2, NPM1P49, RPL36AP6, COPS5P1, RPS4XP17, TUBB4BP7, RP4-764D2.1, RPS8P3, IMMTP1, CYCSP42, RP6-204F4.2, EIF3LP2, RP11-440K22.1, RP11-549B18.3, RANP3,
EIF4BP7, HMGN2P22, RP11-123M21.2, HSPA8P14, RP4-800M22.1, RPL4P4, AC092573.2, HMGB1P12, ARL2BPP2, NPM1P43, RP11-1012A1.7, SNAP23P1, BNIP3P1, RP3-406A7.3, SUCLG2P2, RP11-471G13.2, RPL7P5, RPL34P33, PFN1P11, RP1-179P9.3, UBA52P5, VDAC1P2, HMGB3P6, ANP32BP1, RP11-676M6.1
